microRNA set: regulation of RNA polymerase II transcription preinitiation complex assembly (GO:0045898)
Species: Homo sapiens
Database: miEAA, GO Annotations indirect mature

microRNAs (104):
- hsa-miR-652-5p
- hsa-miR-527
- hsa-miR-6787-3p
- hsa-miR-1227-3p
- hsa-miR-548aq-3p
- hsa-miR-590-5p
- hsa-miR-455-3p
- hsa-miR-548ae-3p
- hsa-miR-1304-3p
- hsa-miR-652-3p
- hsa-miR-744-5p
- hsa-miR-3973
- hsa-miR-1910-3p
- hsa-miR-4295
- hsa-miR-6499-3p
- hsa-miR-1244
- hsa-miR-4772-3p
- hsa-miR-199a-3p
- hsa-miR-198
- hsa-miR-6736-3p
- hsa-miR-550b-2-5p
- hsa-miR-8485
- hsa-miR-1323
- hsa-miR-4482-5p
- hsa-miR-1303
- hsa-miR-520h
- hsa-miR-3155b
- hsa-miR-6722-5p
- hsa-miR-6731-5p
- hsa-miR-3666
- hsa-miR-548as-3p
- hsa-miR-30c-2-3p
- hsa-miR-3130-5p
- hsa-miR-548am-3p
- hsa-miR-367-3p
- hsa-miR-320a-3p
- hsa-miR-6878-5p
- hsa-miR-548ah-3p
- hsa-miR-6086
- hsa-miR-548h-3p
- hsa-miR-3192-5p
- hsa-miR-92b-3p
- hsa-miR-4695-5p
- hsa-miR-8085
- hsa-miR-548c-3p
- hsa-miR-205-3p
- hsa-miR-4715-3p
- hsa-miR-144-3p
- hsa-miR-6807-5p
- hsa-miR-301b-3p
- hsa-miR-23b-3p
- hsa-miR-4485-5p
- hsa-miR-130a-3p
- hsa-miR-548ac
- hsa-miR-599
- hsa-miR-6890-3p
- hsa-miR-25-3p
- hsa-miR-3145-3p
- hsa-miR-32-5p
- hsa-miR-186-3p
- hsa-miR-33b-5p
- hsa-miR-548j-3p
- hsa-miR-548bb-3p
- hsa-miR-16-1-3p
- hsa-miR-2467-3p
- hsa-miR-518a-5p
- hsa-miR-484
- hsa-miR-320b
- hsa-miR-665
- hsa-miR-548aj-3p
- hsa-miR-3612
- hsa-miR-301a-3p
- hsa-miR-607
- hsa-miR-6840-3p
- hsa-miR-520a-5p
- hsa-miR-21-5p
- hsa-miR-4304
- hsa-miR-30c-1-3p
- hsa-miR-5579-3p
- hsa-miR-363-3p
- hsa-miR-1827
- hsa-miR-377-5p
- hsa-miR-548l
- hsa-miR-520g-3p
- hsa-miR-548z
- hsa-miR-216a-5p
- hsa-miR-130b-3p
- hsa-miR-6788-5p
- hsa-miR-3129-5p
- hsa-miR-92a-3p
- hsa-miR-650
- hsa-miR-548d-3p
- hsa-miR-548aw
- hsa-miR-3155a
- hsa-miR-548o-3p
- hsa-miR-454-3p
- hsa-miR-548x-3p
- hsa-miR-548p
- hsa-miR-199b-3p
- hsa-miR-33a-5p
- hsa-miR-6511a-5p
- hsa-miR-525-5p
- hsa-miR-4257
- hsa-miR-6516-5p
